normal vegetative cell length
Schizosaccharomyces pombe, PomBase single-locus phenotype annotations

A cell morphology phenotype observed in the vegetative growth phase of the life cycle in which a cell has a normal length.

Identifier: FYPO:0003503
Synonyms: normal cell length during vegetative growth
Parent terms: is a normal vegetative phenotype
Child terms with annotated genes: inviable aseptate mononucleate vegetative cell, normal cell length (3); swollen vegetative cell with normal cell length (2); multiseptate vegetative cell with normal cell length (2)

Genes whose perturbation gives this phenotype (14):
- mst1 (histone acetyltransferase, KAT5 family Mst1): mst1-L344S (amino_acid_mutation, Not assayed or wild type, microscopy) PMID:33723569
- clr3 (class 2 histone deacetylase Clr3): clr3delta (deletion, microscopy) PMID:26510788
- rho2 (Rho family GTPase Rho2): rho2delta (deletion, microscopy) PMID:9405296
- chk1 (protein kinase Chk1): chk1delta (deletion, microscopy) PMID:20967229
- alp4 (gamma tubulin complex GCP2 subunit Alp4): NES-alp4-C(566-784) (fusion_or_chimera, Overexpression, microscopy) PMID:16611237
- sir2 (histone deacetylase, Sirtuin family, NAD-dependent Sir2): sir2delta (deletion, microscopy) PMID:26510788
- mre11 (Mre11 nuclease): mre11-D65N (amino_acid_mutation, Not assayed or wild type, microscopy) PMID:9826747; rad32-1 (amino_acid_mutation, Not assayed or wild type, microscopy) PMID:9826747; mre11-D25N (amino_acid_mutation, Not assayed or wild type, microscopy) PMID:9826747
- cds1 (replication checkpoint kinase cds1): cds1+ (wild_type, Overexpression, microscopy) PMID:9572736; cds1delta (deletion, microscopy) PMID:20967229
- swi3 (replication fork protection complex subunit Swi3): swi3-E42 (amino_acid_mutation, Not assayed or wild type, microscopy) PMID:20967229; swi3-E39 (amino_acid_mutation, Not assayed or wild type, microscopy) PMID:20967229; swi3-E59 (amino_acid_mutation, Not assayed or wild type, microscopy) PMID:20967229; 4 more
- clp1 (Cdc14 family protein phosphatase Clp1): clp1-6A-b (amino_acid_mutation, Not assayed or wild type, microscopy) PMID:18951025
- cdc2 (cyclin-dependent protein kinase Cdk1/Cdc2): cdc2-33 (amino_acid_mutation, Not assayed or wild type, microscopy) PMID:893551
- sty1 (mitogen-activated protein kinase Sty1): sty1+ (wild_type, Overexpression, microscopy) PMID:29065217
- cdc13 (G2/M B-type cyclin Cdc13): cdc13-M7 (amino_acid_mutation, Not assayed or wild type, cell growth assay) PMID:20739936
- cig2 (G1/S-specific B-type cyclin Cig2): cig2delta (deletion, microscopy) PMID:7909513

Further genes annotated to more specific terms (7):
adf1, arc1, cdc16, fkh2, myp2, pob1, sep1
